Organism: Homo sapiens
Source: Enrichr library lncHUB lncRNA Co-Expression
Set type: genes whose expression correlates most with the named gene across public RNA-seq samples
Resource: https://amp.pharm.mssm.edu/lnchub/

Genes (100):
BHMT2, SLC16A12, DMGDH, CYB5A, FMO1, VCAM1, KDR, SLC17A1, SLC5A10, BLOC1S5, CLTRN, CRIM1, FZD4, BBOX1, HOGA1, RHOBTB1, PDZK1IP1, SLC22A11, SLC3A1, GGT1, SLC37A4, BIVM, TM4SF18, CUBN, TMEM140,
ACMSD, LRP2, ZNF395, SLC22A2, CRYZ, ARSB, CLDN2, FBXO16, GLYAT, NPR3, TLR3, NRP1, GAL3ST1, AGXT2, CLIC4, FAM149A, FLT1, SLC16A4, TINAG, TAL2, SLC25A30, NPHP3-ACAD11, PKHD1, HAVCR1, RNLS,
TCN2, TMEM176B, SLC2A9, SHMT1, CLCN5, TMEM37, SMPDL3A, PKD2, TMEM200A, PRKAA2, ARHGEF28, EHHADH, HNF1B, PREPL, SPTLC3, ACSM2A, LEPROT, KANSL1L, RBP5, TSPAN12, DAB2, PLIN2, PDZK1, NAT8, HIBADH,
GIPC2, CNDP2, ACSM2B, SLCO4C1, FBXL5, ENPEP, SLC17A3, SLC22A24, ARHGAP24, ACAA2, SLC47A1, TRABD2B, SNX29, GALNT14, PTER, SEC14L6, CMBL, BICC1, UGT2A3, SLC28A1, PBLD, ACAD11, FAHD1, SLC6A13, BKGD

Gene list: LINC02625
